DAZ2 (Homo sapiens): relations recorded in curated interaction databases

DAZ2 interacts with AMY1A (BioGRID) [PMID 33961781]; AMY1B (BioGRID) [PMID 33961781]; AMY1C (BioGRID) [PMID 33961781]; ATXN1 (IntAct/BioGRID) [PMID 32296183]; ATXN2 (BioGRID) [PMID 33961781]; BMI1 (IntAct) [PMID 34316702]; CCT2 (BioGRID) [PMID 33961781]; CCT3 (BioGRID) [PMID 33961781]; CCT4 (BioGRID) [PMID 33961781]; CCT5 (BioGRID) [PMID 33961781]; CCT6A (BioGRID) [PMID 33961781]; CCT6B (BioGRID) [PMID 33961781]; CCT7 (BioGRID) [PMID 33961781]; CCT8 (BioGRID) [PMID 33961781]; CST1 (BioGRID) [PMID 33961781]; CST2 (BioGRID) [PMID 33961781]; CST4 (BioGRID) [PMID 33961781]; FAM136A (BioGRID) [PMID 33961781]; FUBP1 (BioGRID) [PMID 33961781]; OTUD4 (BioGRID) [PMID 33961781]; PUM2 (BioGRID) [PMID 33961781]; TCP1 (BioGRID) [PMID 33961781]; ZG16B (BioGRID) [PMID 33961781].